microRNA set: RAB40B
Species: Homo sapiens
Database: miEAA, miRTarBase mature

microRNAs (30):
hsa-miR-8082, hsa-miR-1304-3p, hsa-miR-15b-5p, hsa-miR-215-5p, hsa-miR-4284, hsa-miR-192-5p, hsa-miR-4760-5p, hsa-miR-8061, hsa-miR-4534, hsa-miR-6514-5p, hsa-miR-26b-5p, hsa-miR-6778-3p, hsa-miR-4772-3p, hsa-miR-204-5p, hsa-miR-6747-3p, hsa-miR-6791-3p, hsa-miR-6752-3p, hsa-miR-6741-3p, hsa-miR-195-5p, hsa-miR-4653-3p, hsa-miR-6793-3p, hsa-miR-6810-3p, hsa-miR-6829-3p, hsa-miR-6836-3p, hsa-miR-15a-5p,
hsa-miR-6890-3p, hsa-miR-16-5p, hsa-miR-1307-3p, hsa-miR-6801-3p, hsa-miR-4638-5p
